Organism: Homo sapiens
Source: miEAA, miRWalk GO mature

microRNAs (54):
hsa-let-7b-5p hsa-let-7e-5p hsa-miR-1-3p hsa-miR-103a-3p hsa-miR-106a-5p hsa-miR-106b-3p hsa-miR-106b-5p hsa-miR-1226-3p hsa-miR-124-3p hsa-miR-128-3p hsa-miR-1301-3p hsa-miR-149-5p hsa-miR-155-5p hsa-miR-15b-5p hsa-miR-16-5p hsa-miR-182-5p hsa-miR-186-5p hsa-miR-18a-3p hsa-miR-1914-5p hsa-miR-192-5p hsa-miR-193b-3p hsa-miR-197-3p hsa-miR-19b-3p hsa-miR-20a-5p hsa-miR-21-5p
hsa-miR-210-3p hsa-miR-215-5p hsa-miR-222-3p hsa-miR-23b-3p hsa-miR-26a-5p hsa-miR-26b-5p hsa-miR-28-3p hsa-miR-296-3p hsa-miR-301a-3p hsa-miR-30a-5p hsa-miR-30b-5p hsa-miR-320a-3p hsa-miR-324-3p hsa-miR-335-5p hsa-miR-33a-5p hsa-miR-34a-5p hsa-miR-378a-5p hsa-miR-423-3p hsa-miR-425-5p hsa-miR-455-3p hsa-miR-500a-3p hsa-miR-501-3p hsa-miR-504-5p hsa-miR-7-5p hsa-miR-877-3p
hsa-miR-877-5p hsa-miR-92a-3p hsa-miR-940 hsa-miR-98-5p

microRNA set: GO0022900 electron transport chain
